Organism: Homo sapiens
Source: Harmonizome dataset HPO Gene-Disease Associations
Set type: phenotype
Association: gene-phenotype associations by mapping disease genes to disease phenotypes
Measurement: association by data aggregation

Genes (76):
GTF2IRD1, MT-ND5, GTF2I, AVPR2, MT-TS2, KCNJ5, FXYD2, CASR, SLC34A1, CYP11A1, MT-CO3, CYP21A2, KCNJ1, BSND, CYP11B2, MT-ND6, MT-ND1, MT-TH, TACO1, IFT122, MUC1, SARS2, SCNN1G, FGF23, SLC12A1,
CLCNKB, CLDN19, COX20, ATP7B, CLIP2, COA5, MT-TQ, SLC34A3, PET100, CLCN5, LIMK1, GNA11, CFTR, SCNN1A, MT-CO2, OCRL, MT-TL1, HRAS, MT-TW, CYP24A1, FASTKD2, SCNN1B, SLC2A2, NR0B1, CLCNKA,
COX10, MT-TF, COX6B1, PIGT, TBL2, MT-CO1, NHERF1, COX14, MT-ND4, AP2S1, ELN, ALDOB, KCNJ10, MT-TS1, CDKN1C, PHEX, ALPL, CLDN16, EHHADH, STAR, PTH1R, INPPL1, SLC12A3, BAZ1B, KRAS,
RFC2

Set: abnormal urinary electrolyte concentration
Link: http://compbio.charite.de/hpoweb/showterm?id=HP:0012591
